GO term: mitochondrial degradosome
Species: Nakaseomyces glabratus CBS 138
Database: Gene Ontology annotations
Description: A mitochondrial protein complex with 3' to 5' exoribonuclease activity that participates in intron-independent turnover and processing of mitochondrial transcripts. In humans, the mitochondrial degradosome is a pentameric complex, and in yeast it exists as a heterodimer.
Identifier: GO:0045025
Synonyms: mtEXO
Parent terms: is a mitochondrial protein-containing complex; is a exoribonuclease complex
Aspect: cellular component
Evidence codes: IDA direct assay

Genes annotated directly (2):
- SUV3 (ATP-dependent RNA helicase SUV3): part of, IDA PMID:29311576
- DSS1 (exoribonuclease II): part of, IDA PMID:29311576
